GO term: carbonate dehydratase activity
Species: Xenopus laevis
Database: Gene Ontology annotations
Description: Catalysis of the reaction: hydrogencarbonate + H+ = CO2 + H2O.
Identifier: GO:0004089
Synonyms: carbonic anhydrase activity
Parent terms: is a hydro-lyase activity
Aspect: molecular function
Evidence codes: IEA electronic annotation

Genes annotated directly: enables, IEA (17):
ca1.L, ca12.L, ca13.L, ca14.S, ca2.L, ca2.S, ca3.L, ca4.2.L, ca4.S, ca5a.L, ca6.L, ca7.L, ca7.S, ca8.L, ca8.S, XB5797209.L, XB5797209.S
